Organism: Drosophila melanogaster
Source: Alliance of Genome Resources disease annotations
Evidence codes: IEA electronic annotation

Associated genes (1):
- alpha-Cat (alpha Catenin): implicated via orthology, IEA based on CTNNA3 (Hsa)

Disease: arrhythmogenic right ventricular dysplasia 13
An arrhythmogenic right ventricular dysplasia that has material basis in heterozygous mutation in the CTNNA3 gene on chromosome 10q21.
Identifier: DOID:0110084
Synonyms: arrhythmogenic right ventricular cardiomyopathy 13; ARVC13; ARVD13; familial arrhythmogenic right ventricular dysplasia 13
Parent terms: is a arrhythmogenic right ventricular cardiomyopathy; is a autosomal dominant disease
